ATAT1 (Homo sapiens): relations recorded in MSigDB transcription factor motif sets

ATAT1 has its expression controlled by E4F1; ESRRA; HNF4A; NR2F2; PITX2; PPARA; PPARG; SP1.